# negative regulation of neuron death

Organism: Mus musculus
Source: miEAA, miRPathDB GO Biological process mature

microRNAs (4):
mmu-miR-1a-3p mmu-miR-206-3p mmu-miR-222-3p mmu-miR-16-5p
